RAC2-related combined immunodeficiency-bronchiectasis-cancer-predisposing syndrome
Homo sapiens, GenCC gene-disease validity submissions

Identifier: MONDO:0979261

Genes (1):
- RAC2 (Rac family small GTPase 2): supportive (autosomal dominant, Orphanet) PMID:38410820
